Organism: Homo sapiens
Source: Harmonizome dataset DisGeNET Gene-Disease Associations
Set type: disease
Association: gene-disease associations curated from genetic association studies
Measurement: genetic association by data aggregation from genome-wide association and other genetic association studies

Genes (27):
PCNT ICAM1 B2M TSHZ3 ADAMTS1 MMP8 AQP2 REN OSM APRT VEGFA HNF1B PLEC HBEGF SRD5A2 ACE MMP3 CD24 MFAP1 EMX2 CD40 PAX2 BNC2 KLK4 KNG1
FOXO3 LCN2

Gene set: Urinary Tract Obstruction
Link: https://www.disgenet.org/browser/0/1/0/C0178879
